Organism: Homo sapiens
Source: Harmonizome dataset NURSA Protein Complexes
Set type: protein complex
Association: protein-protein complex associations by identification of protein in complex recovered using IP-MS
Measurement: protein complex by immuno-precipitation followed by mass spectrometry

Genes (108):
- ARFGAP2 (ARF GTPase activating protein 2)
- RPA1 (replication protein A1)
- EPRS1 (glutamyl-prolyl-tRNA synthetase 1)
- API5 (apoptosis inhibitor 5)
- CLCF1 (cardiotrophin like cytokine factor 1)
- HSPA1L (heat shock protein family A (Hsp70) member 1 like)
- RFC5 (replication factor C subunit 5)
- NPM1 (nucleophosmin 1)
- TBC1D15 (TBC1 domain family member 15)
- FHL3 (four and a half LIM domains 3)
- TRIM28 (tripartite motif containing 28)
- PIKFYVE (phosphoinositide kinase, FYVE-type zinc finger containing)
- MAD1L1 (mitotic arrest deficient 1 like 1)
- PTBP1 (polypyrimidine tract binding protein 1)
- EXOSC10 (exosome component 10)
- LMNA (lamin A/C)
- TARDBP (TAR DNA binding protein)
- RAVER1 (ribonucleoprotein, PTB binding 1)
- PCBP2 (poly(rC) binding protein 2)
- EXOSC3 (exosome component 3)
- DCD (dermcidin)
- XRCC6 (X-ray repair cross complementing 6)
- FLNA (filamin A)
- GPATCH4 (G-patch domain containing 4 (gene/pseudogene))
- SF3B3 (splicing factor 3b subunit 3)
- LONP1 (lon peptidase 1, mitochondrial)
- STOML3 (stomatin like 3)
- TACC2 (transforming acidic coiled-coil containing protein 2)
- DDX5 (DEAD-box helicase 5)
- CNTROB (centrobin, centriole duplication and spindle assembly protein)
- DDX3Y (DEAD-box helicase 3 Y-linked)
- MATR3 (matrin 3)
- MT3 (metallothionein 3)
- DDX52 (DExD-box helicase 52)
- DSG1 (desmoglein 1)
- NOLC1 (nucleolar and coiled-body phosphoprotein 1)
- TMPO (thymopoietin)
- PCDHGA2 (protocadherin gamma subfamily A, 2)
- CCAR2 (cell cycle and apoptosis regulator 2)
- ERH (ERH mRNA splicing and mitosis factor)
- EIF4A1 (eukaryotic translation initiation factor 4A1)
- RELA (RELA proto-oncogene, NF-kB subunit)
- UBC (ubiquitin C)
- PIK3C3 (phosphatidylinositol 3-kinase catalytic subunit type 3)
- RBM39 (RNA binding motif protein 39)
- MYL12B (myosin light chain 12B)
- HSPA5 (heat shock protein family A (Hsp70) member 5)
- NUCLEOLIN (nucleolin multifunctional protein)
- NUMA1 (nuclear mitotic apparatus protein 1)
- RFC2 (replication factor C subunit 2)
- POLDIP3 (DNA polymerase delta interacting protein 3)
- HSPA1A (heat shock protein family A (Hsp70) member 1A)
- HSPB1 (heat shock protein family B (small) member 1)
- RPS14 (ribosomal protein S14)
- SHROOM3 (shroom family member 3)
- RPLP2 (ribosomal protein lateral stalk subunit P2)
- RPL7 (ribosomal protein L7)
- HSPA8 (heat shock protein family A (Hsp70) member 8)
- PPFIA1 (PPFI scaffold protein A1)
- CBR1 (carbonyl reductase 1)
- PIK3R4 (phosphoinositide-3-kinase regulatory subunit 4)
- CLTC (clathrin heavy chain)
- HSPA6 (heat shock protein family A (Hsp70) member 6)
- CDHR5 (cadherin related family member 5)
- NDRG1 (N-myc downstream regulated 1)
- RPL35A (ribosomal protein L35a)
- MTA3 (metastasis associated 1 family member 3)
- MYH9 (myosin heavy chain 9)
- DDX39A (DExD-box helicase 39A)
- SLC25A24 (solute carrier family 25 member 24)
- JUP (junction plakoglobin)
- RARS1 (arginyl-tRNA synthetase 1)
- TRIP13 (thyroid hormone receptor interactor 13)
- HSP90AA1 (heat shock protein 90 alpha family class A member 1)
- GTF2I (general transcription factor IIi)
- LMO7 (LIM domain 7)
- TOP2B (DNA topoisomerase II beta)
- PCBP1 (poly(rC) binding protein 1)
- MKI67 (marker of proliferation Ki-67)
- RBBP4 (RB binding protein 4, chromatin remodeling factor)
- PARP1 (poly(ADP-ribose) polymerase 1)
- AHNAK (AHNAK nucleoprotein)
- NFKB1 (nuclear factor kappa B subunit 1)
- C4A (complement C4A (Chido/Rodgers blood group))
- MYL6 (myosin light chain 6)
- HNRNPM (heterogeneous nuclear ribonucleoprotein M)
- KHDRBS1 (KH RNA binding domain containing, signal transduction associated 1)
- HNRNPK (heterogeneous nuclear ribonucleoprotein K)
- FAN1 (FANCD2 and FANCI associated nuclease 1)
- SSUH2 (ssu-2 homolog)
- NFKBIB (NFKB inhibitor beta)
- NFKB2 (nuclear factor kappa B subunit 2)
- ABRAXAS1 (abraxas 1, BRCA1 A complex subunit)
- SPTAN1 (spectrin alpha, non-erythrocytic 1)
- DDX41 (DEAD-box helicase 41)
- RBM25 (RNA binding motif protein 25)
- HSP90AB1 (heat shock protein 90 alpha family class B member 1)
- NFKBIE (NFKB inhibitor epsilon)
- SPTBN1 (spectrin beta, non-erythrocytic 1)
- VIM (vimentin)
- DIAPH1 (diaphanous related formin 1)
- UBQLN1 (ubiquilin 1)
- TUBB (tubulin beta class I)
- ACTB (actin beta)
- TOP2A (DNA topoisomerase II alpha)
- DSP (desmoplakin)
- TUBB4B (tubulin beta 4B class IVb)
- TUBA1C (tubulin alpha 1c)

Gene set: BL8876 (RIOK2)
